UBQLN4
Homo sapiens, Harmonizome dataset Hub Proteins Protein-Protein Interactions

ubiquilin 4.  (NCBI Entrez Gene Database, 56893)

Link: http://www.ncbi.nlm.nih.gov/gene/56893
Set type: hub protein
Association: protein-hub protein associations from aggregated protein-protein interaction data
Measurement: association by data aggregation

Genes (159):
ADAM33 ADPGK AGR2 ANKRD13D AREG ARL4C ATP5IF1 ATP5MK ATXN1 BAG6 BPIFA1 C1orf94 C1QTNF1 CACNA1G CCDC107 CCDC134 CCDC136 CCDC14 CCDC33 CCL21 CD99 CDSN CEND1 COL8A1 COPB1
CPSF6 CRIPT CSTF2 CSTF2T CSTPP1 CTSB CYB5R1 DAZAP2 DKK3 DMPK DTX2 EAPP EDN1 EEF1A1 EFEMP2 ELF5 EPDR1 ERP27 ERP29 FA2H FGFBP1 FKBP2 FKBP7 FZD7 GABRD
GDI1 GKAP1 GPX7 HAVCR1 HERPUD1 HGS HK2 HSPA13 HSPA5 IGFBP6 IGHM IGL IGLC1 IMMT IMPDH2 ITPRIPL1 KLHL26 KLHL42 LAT2 MDK MDM2 MIEF2 MIF4GD MLLT6 MOAP1
MYDGF NAE1 NME3 NOMO1 NOMO3 NOTCH2NLA NPHP1 NPPA NXF1 OAT PBXIP1 PCDH17 PCDH8 PDIA5 PDLIM7 PELI2 PICK1 PIN1 PIP4K2B PLAAT3 PMEPA1 PNMA1 PPIB PPIC PRL
PRPF40A PSMD4 PTN PTPRN PTPRN2 QSOX1 RAD23A RAI2 RBM10 RIC8A RNF11 RNPS1 ROBO2 RPN1 RSRC2 RUNX1T1 RXRA SCAF1 SCG2 SCG5 SCMH1 SEMG1 SERPINE1 SERPINH1 SERPINI2
SMAD9 SMARCB1 SPAG8 SPINT1 SPP1 SRGN SRSF2 STAM2 STMN1 SUPT20H TFF1 TGFB1I1 TNRC6B TRAF2 TRIB2 TRIM24 TRIM32 UBA52 UBC UBQLN1 UBQLN2 UBQLN4 UBR7 UNC119 UROS
VIP WAC YWHAQ ZBTB22 ZDHHC3 ZFPM2 ZG16 ZG16B ZNF205
